Set: BLOOD MODULE 3 8 UNDETERMINED
Species: Homo sapiens
Database: SignatureDB (Staudt laboratory)

Genes (215):
ABI2, ACTR5, AGAP5, AHSA2P, AKAP10, AKTIP, ALG13, AMT, AMY1A, AMY2B, ANKLE2, ANKRD55, ARHGEF7, ASB1, ASNS, ATF7IP2, ATM, ATP6V0E2, BMS1, BPTF, BRD9, BTN2A1, BTN3A1, SELENOH, URI1, CACTIN, RSRP1, GCFC2, C5orf24, OARD1, NMRK1, CAPRIN2, NAXD, CBX5, CBX7, CCDC14, CCNL2, CCNT2, CD27, CDK5RAP1, CDK5RAP3, CHD1L, CLEC2D, COX11, CPSF6, CRAMP1, CREBZF, CRIPAK, CYFIP2, DBP, DCUN1D4, DDX17, INTS6L, DEF6, DENND1C, DGKD, DIDO1, DLG1, DZIP3, ECHDC2, ENGASE, ENOSF1, ERO1B, EZH1, PSMA3-AS1, FNBP4, FUBP1, PAXBP1, GOLGA1, GOLGA8A, GON4L, GPHRB, GTF3C3, HELQ, HERC2, HNRNPA2B1, HNRNPDL, HSD17B7, IFT25, IL11RA, INPP4A, INPP5E, JMJD7-PLA2G4B, KCTD7, GARRE1, KHDC4, CEP44, LARS1, LOC100129637, LOC100506123, EBLN3P, LOC100506948, LOC100507577, LOC150759, LOC221442, LOC374443, LOC641518, LOC642852, LUC7L, LUC7L3, MACF1, MALAT1, MARS1, MBD4, MED17, METTL17, METTL3, METTL4, MFSD8, MORC4, MPHOSPH9, MREG, MSL3, MTMR4, MTMR9, MTX3, MYSM1, MZF1, NAA40, HNRNPU, NGLY1, NIT2, NLRC5, NLRP1, NMT2, NPHP3, NPIPA1, NR2C1, NSUN5, NSUN5P2, NUP210, OGG1, OGT, PABPC1L, PAN2, PCGF3, PDCD5, PHC3, PKD1, LINC01963, PLCG1, PMS2P2, PMS2P3, PNN, POLR3E, POMT1, PPWD1, PRKX, PRMT2, PTAR1, PTCD3, RAB3GAP1, RABL2B, RAD9A, RASGRP2, RBM33, RBM5, RNPC3, RPS6KA5, S100PBP, SDR39U1, PNISR, SGSM3, SH3PXD2A, SIGIRR, SLC25A45, SLC33A1, SLC35H1, SLC35E2B, SLC5A3, SLC7A6, SMURF2, SNX1, SPG7, SS18L1, SUGP2, SUPT7L, TARDBP, TBP, TC2N, TDRD3, TFB1M, NELFCD, TMEM161A, TNKS, TRAF5, TSC1, TUG1, TXK, UBASH3A, UNC5CL, VAMP1, VPS13A, WDR37, WDR59, YPEL3, ZFC3H1, ZMAT1, ZMYND8, ZNF12, ZNF263, ZNF266, ZNF302, ZNF37BP, ZNF451, ZNF493, ZNF506, ZNF514, ZNF529, ZNF655, ZNF692, ZNF738, ZNF767P, ZNF83, ZRANB2
